G protein-coupled opsin signaling pathway
Homo sapiens, Gene Ontology annotations

A G protein-coupled receptor signaling pathway that starts with an opsin being activated by a photon, and ending with the light signal being trasmitted through the synapses. The signal can be transmitted via different Galpha subunits types: Go, Gs, Gq, and Gt.

Identifier: GO:0016056
Synonyms: G protein-mediated opsin signaling pathway; rhodopsin mediated phototransduction; rhodopsin mediated signalling pathway; rhodopsin signaling
Parent terms: is a G protein-coupled receptor signaling pathway; is a phototransduction; is a cellular response to light stimulus; part of phototransduction, visible light
Child terms with annotated genes: transducin-mediated opsin signaling pathway (13)
Aspect: biological process
Evidence codes: IEA electronic annotation; ISS sequence or structural similarity; TAS traceable author statement

Genes annotated directly (4):
- GNAT1 (G protein subunit alpha transducin 1): involved in, IEA
- GRK1 (G protein-coupled receptor kinase 1): involved in, TAS PMID:1656454; TAS PMID:9147475
- RHO (rhodopsin): involved in, TAS PMID:8107847; ISS
- SAG (S-antigen visual arrestin): involved in, TAS PMID:2550422; TAS PMID:7670478

Further genes annotated to more specific terms (11):
GNAT2, PDE6C, PDE6A, OPN1SW, RGS9, OPN1LW, PDE6H, PDE6B, OPN1MW3, OPN1MW2, OPN1MW
